Relations of Homo sapiens GK3 in curated interaction databases, through Pathway Commons

GK3 interacts with DNAJC1 (IntAct) [PMID 30021884]; FLT3 (IntAct) [PMID 35384245]; GK (IntAct) [PMID 28514442]; HNRNPU (IntAct) [PMID 30021884].